GO term: myosin light chain binding
Species: Sus scrofa
Database: Gene Ontology annotations
Description: Binding to a light chain of a myosin complex.
Identifier: GO:0032027
Parent terms: is a myosin binding
Child terms with annotated genes: myosin VI light chain binding (1)
Aspect: molecular function
Evidence codes: IBA biological aspect of ancestor; IEA electronic annotation

Genes annotated directly (4):
- CXCR4 (C-X-C motif chemokine receptor 4): enables, IEA
- MYLK2 (myosin light chain kinase 2): enables, IBA
- SPATA6 (spermatogenesis associated 6): enables, IEA
- SPATA6L (spermatogenesis associated 6 like): enables, IEA

Further genes annotated to more specific terms (1):
- IQGAP3 (IQ motif containing GTPase activating protein 3)
